NPY2R IDG GPCR ARCHS4 coexpression
Homo sapiens, Enrichr library ARCHS4 IDG Coexp

Set type: genes whose expression correlates most with the named gene across public RNA-seq samples
Resource: http://amp.pharm.mssm.edu/archs4

Genes (299):
NCKAP5L, NFATC4, CTD-2542C24.2, CRYM, DCTN6, RP11-506B6.7, FBXL7, PIGF, ACVR1C, PLPPR4, COPS4, WIF1, DACH2, AMZ2P1, FMNL2, JAKMIP2, SIAH1, ECRG4, CSAG4, NCAM2, KLHL2, CCDC159, LRRC75B, CWC22, RTN3,
CTB-16J4.1, RPL19P20, HTR4, TSPAN5, SF3B6, SLC4A10, ARPC3P5, ACTG1P1, CRTC1, PIPSL, RP11-193H5.2, ADRB1, NELL2, SMIM26, PTER, DMAC1, SORCS2, RPL5P5, TTYH1, TCEAL3, NDUFC1, RP11-170N16.1, RPS18P12, LGI1, TNFSF18,
GEMIN7, RNASE4, OXNAD1, SP9, DNAJB4, RNFT1, STMN1P1, BLTP3B, LIG4, GABRQ, PPM1E, SPACDR, RP11-598P20.5, C19orf73, RBP1, SCOC, PLGRKT, CALM1, PIGM, CDO1, RPL13AP6, TMEM9, GRIN2A, RP11-64C12.3, RP11-153M3.1,
AIMP2, SCNM1, YBX2, PIN4, MGC2752, SLC19A2, MRPL58, MRO, ZNF462, NUDT11, BEX3, ZFP82, PNMA1, TRO, IFT122, EDIL3, CNKSR2, RPL26P30, NTRK2, SPHKAP, RP11-411B6.6, RP11-321C24.4, XRCC6P2, RNF103, RPL5P33,
RGS7BP, RPL21P2, CTC-487M23.8, RTN1, GABRA5, SLC9A6, SMO, STAR, ZNF385C, CACNA1H, MDP1, ADAM29, ZNF845, AC009014.3, ZNF625-ZNF20, AK3P3, TSPAN3, AP000662.9, WDR12, EEF1A1P29, PFN2, BEX2, SLC45A1, ELP6, NME5,
ZNF833P, ZNF417, NKAIN3, SYNPR, ANKRD26P3, RP11-266L9.4, GLRB, TMEM215, CNN3, CHN1, LL22NC03-80A10.6, RP11-586D19.1, PCDHA8, DNAJC27, PTN, ZNF564, DKK2, ADAMTS5, C11orf87, GABRB1, ATP1B1, TLL1, PDYN, PPFIA2, KCTD4,
PITX2, ERGIC2, CCDC85A, SNAP25, ASCL2, SDCBPP3, SKP1, MSX2, NSRP1, RP1-283E3.4, GSTA4, LRP12, CCR10, MLLT11, ETV2, ARMCX4, PNMA2, TPI1P4, PDZD11, SARNP, PCDH20, RP11-52B19.10, FSTL5, PPP2R1A, SELENOW,
H4C16, TDRKH, FABP5, HMGCS1, RFX3, FAM171B, SCP2, SNCAIP, ARMCX6, SMIM43, C19orf12, NBPF8, POMGNT2, SLC44A5, PPP1R26, SLC35A1, AL049829.1, TEFM, TRAF6, SEMA5A, B3GALNT1, KCTD16, COA3, LRRC49, HMGB1P39,
CYCSP34, SMUG1, RPL21P71, USE1, RP11-162A23.5, SCN2A, HSP90B3P, NDN, KLF7P1, ERLEC1, ARHGEF33, GLT8D2, CTC-412M14.5, ZNF616, RPL37A, HSD3B2, C2CD5, KCNK1, FRMPD4, PAPSS1, GRM8, SLC35A5, FAM228A, CADM2, ARMC2,
RANGRF, NCBP2, NDUFA12, PCDH19, GRIA2, RPL6P2, RP11-367G18.2, CH17-12M21.1, LNP1, GABRG2, MYEF2, GRM7, COX8A, COQ3, NDUFA5, SEPTIN7, MORF4L1P5, ANKRD18B, LDB2, GRIA3, CH17-64J14.4, NECAB1, CTD-2550O8.5, ZNF597, BTBD3,
B3GAT3, PABPC1P4, RUSC2, ACER3, RPL21P127, FBXO21, HSPA12A, ROBO2, SNURF, MSMO1, CNTN1, GPM6B, ZNF536, ATP6V1G2, GARRE1, ERG28, C1QL3, IGLON5, CREG2, ZNF713, LRRC34, RABL3, TSPAN12, DLX6, PPP3CA,
CTD-3105H18.16, CTB-50L17.14, ARHGAP36, TM9SF1, CNTFR, RP11-569G9.7, PAPOLG, TGFB2, DIXDC1, FZD2, LIN7A, BMPR2, FMC1, SDE2, SEZ6L, SAXO4, GDPD2, TMEM234, TCEAL9, BMERB1, BDKRB1, SLC6A2, DNAJB9, DACH1
